# MP:0001800 abnormal humoral immune response

Organism: Mus musculus
Source: Enrichr library MGI Mammalian Phenotype 2017
Set type: genes associated with a phenotype

Genes (92):
Lta, Map4k1, Igkc, Ikbkg, HLA-DQB1, Rgs13, THUMPD3-AS1, Cyld, Bst1, Pde7a, Ptprc, Tacr1, Cd19, Ighm, Cd38, Spib, C4a, Cd79a, Spns2, Btk, CMAHP, Pparg, Atp11c, Sppl2a, Uxs1,
Bcl3, Hcls1, Arhgef1, Dock2, Dapp1, Cd59a, Tnfrsf13c, Mark2, Mir155, Tnf, Rel, Rasgrp1, Relb, Cd22, Prkdc, Ltb, Traf5, Mybl1, Foxn1, Fli1, Aoah, Diaph1, Rasgrp3, Fasl, Nfkb1,
Zbtb7b, Mtor, Dock8, Cd40, Cr2, Il4, Zap70, Bcl6, Cd37, Ptpn6, Icosl, C5ar1, Irf8, Prap1, Ccr7, Sharpin, Acsl3, Dcn, Pik3r1, Cabin1, Bcl10, GGTA1P, Pik3cd, Prkcb, Rag2,
Itgal, Flg, Ctss, Cd83, Rbpj, Jchain, Xrcc5, Sash3, Arhgef6, Gpx7, Ltbr, Tnfsf13b, Cd86, Stat6, C3, Ifng, Nfkbia
